Organism: Homo sapiens
Source: Human Phenotype Ontology gene annotations

Genes with this phenotype in their diseases (3):
- TK2 (thymidine kinase 2): mitochondrial DNA depletion syndrome, myopathic form (OMIM:609560)
- GLRX5 (glutaredoxin 5): Childhood-onset spasticity with hyperglycinemia (ORPHA:401866, frequent)
- SUCLA2 (succinate-CoA ligase ADP-forming subunit beta): mitochondrial DNA depletion syndrome, encephalomyopathic form with methylmalonic aciduria (OMIM:612073)

Phenotype: Loss of ability to walk in early childhood
Identifier: HP:0008945
Parent terms: is a Loss of ambulation
